Organism: Mus musculus
Source: Enrichr library ENCODE Histone Modifications 2015
Set type: genes marked by a histone modification in a cell type, from ChIP-seq
Resource: http://genome.ucsc.edu/ENCODE/downloads.html

Genes (2000):
Tubb2a, Mettl6, Dmrta1, Snip1, Prelid3b, Fbxl15, Tpp1, Sh3glb2, Oxct1, Arl14epl, Zfp142, Casp8ap2, Ckap2, Prxl2a, Tpd52l2, Atp7a, Plekhb2, Henmt1, Cyb5b, 4931431B13Rik, Agfg2, Il4i1b, H2-M3, Spdye4a, Stub1,
Snapc2, Rnf182, Far1, Idi1, Lcp2, Pick1, Me3, Mtbp, Mei1, Pramel12, Apeh, Sun1, Selenbp1, Cnih4, C920021L13Rik, Commd10, Ints9, Zfp607a, Slc25a4, Lrrc14, Pard6b, Rab11fip3, 4930578E11Rik, Pkdrej, Mad2l1,
Rbm48, Nkapl, Spata31, Cdca4, Zfp473, Serac1, Gm9895, Itfg2, Aplp2, Gm12530, Cdyl2, Foxo4, Akirin2, Zbtb17, Frmd6, Ptpmt1, Lig4, Sfxn5, Rtel1, Atp5mj, Utp11, Tmem185b, Cep76, Usf3, Actn4,
Sntb2, Dgat1, Phc1, Golim4, Fam174c, Arpc5l, Spaca1, Zfp553, Ndst2, 2810442N19Rik, Prr12, Csgalnact2, Telo2, AW209491, Pgm2, Rnf10, 4930404H11Rik, Lratd1, 1700010K23Rik, Wfdc11, Glt1d1, Erap1, Znrf2, B230217C12Rik, Ccdc185,
Smarcad1, Dhx33, Tab1, 2900060B14Rik, Scarna17, Dedd, Top2a, Slc25a46, Wdr41, Nfkb1, Elp1, Ganc, Plekho2, Lpin3, Med1, Med27, Hint3, Sspn, Yju2b, Slc31a2, Nup85, Nkiras2, Pcnx3, Socs4, Acsl6,
Plekhm1, Tgfbrap1, Cnpy3, Wfdc15a, Gnpnat1, Lamc1, Nap1l3, Utp3, Rad23b, Dolpp1, Ppig, A930007I19Rik, Bkgd, Ccs, Rasl11b, Lsm12, Tbc1d4, Nusap1, FUT10, Itsn2, Ctbp1, Shoc2, Cdca5, Ap1m1, Ttll3,
Cldn22, Cetn3, Rnf19b, Fastkd5, Slc9d1, 1700065D16Rik, Rheb, Slco6c1, Ift70b, Spty2d1, 6230400D17Rik, Ebag9, Tmem170, Urod, Tmem127, Ubiad1, 1700003M07Rik, Vps52, Ogfrl1, Zfp133-ps, H2bc13, Tspan31, Crcp, Irag1, Uxt,
Lama1, Cdk6, Cst8, Tnrc6c, Ccdc167, Alkbh3, Rwdd3, Zcchc10, Gm10532, Uvssa, Nol10, Ascc2, Pawr, Sdhaf4, Tmbim4, Pim1, Rnft1, 0610039K10Rik, Des, Osgep, Supt20, Cggbp1, Rnf7, Ppil2, Prss41,
Ppp1r3f, Edn1, Leng8, Map1s, Allc, Efr3a, Tmem170b, Wdr12, Dph1, Atf7, Cela2a, Rce1, Zfp105, Kif2b, Ptpra, Zfp759, Mvp, Ash2l, Gmds, Tnpo2, Ercc8, Mrpl48, Trappc6b, Nxf1, Stxbp5,
Zfp472, Lsm14b, Drg1, LTO1, Synj1, R3hcc1l, Suclg1, Snhg17, Flcn, AV051173, Pak1ip1, Zdhhc20, Nck1, Mdm4, Agpat5, Rnf216, Cfap45, 2810021J22Rik, Zfp946, Sppl2a, Chst3, Exosc2, Plscr3, Zfp523, Spr,
Rnh1, Tssk5, Cep112, Msmo1, Syce3, Cbx5, Galc, Cryl1, Gosr1, Aco1, Exoc1, Polr2e, Fchsd2, Snhg3, Rab39b, Atp5mc2, Elmo3, Eif4enif1, Atp5me, Tmt1a, Bub3, 5430405H02Rik, Selenoo, Prph2, Slamf7,
Zc3h12c, Ssr3, Tmem62, Scrn2, Gm16386, Marchf7, Chchd4, Tex2, Tspan14, Arpc3, Sugp1, Hsbp1, Kantr, Zc3h3, Zcrb1, Elp6, Xpo6, Mir199b, Trp53bp2, Hint1, Pdss1, Scyl2, Ube2j2, Tial1, Zfp354a,
Trio, Tor1b, Dcun1d2, Slc6a14, 4921504E06Rik, Cabcoco1, Cep120, Eeig1, Prkn, Ccdc51, Eef1b2, Rab18, Prr15, Gemin7, Rab5c, Cenpu, Ebna1bp2, 4930509E16Rik, Mak, Snrnp70, Zfp963, Zranb2, Dcaf1, Wnk1, Cul2,
Mkks, Ftmt, Ndufa11, Zfp60, Eif3h, Dclre1c, Kat14, Ube2z, H2ac7, Wrap73, Ahr, Rasl2-9, Spmip6, Rpusd3, Ncoa5, Prdx6b, Fam227a, Calml4, Nap1l4, 2310001K24Rik, Slc25a38, Rrp12, Atm, 2610008E11Rik, Smurf2,
Cfap61, Selenop, Wdr91, Bckdha, Gpr37, Pde3b, Tmco4, Hpf1, Nmi, Kif24, Malt1, Fbxl12os, Mlh3, Alg9, Ccz1, Mtif3, Usp10, Ftx, Saxo1, Lrrc69, Zfp248, Tnrc6a, Stk35os1, Gtf3c3, Commd9,
Tmem18, Rbm44, Atg4b, Ipo11, Thg1l, Mtm1, Mtcp1, Pmaip1, Noazfp, Peg13, H3c2, Mtmr9, Taf6, Tmem237, AU019823, Vps25, Zfp110, Zbtb26, Pak2, Emilin1, Mon1b, 1110019D14Rik, Slc29a3, Slc25a41, Sdhaf1,
Wac, 4632427E13Rik, Mrps17, Lgalsl, Cope, Lin37, 1810021B22Rik, Ppp6r1, Bad, Zfp52, Exoc2, Armc6, 3110001I22RIK, Hmbs, Polr2i, Tmem232, Polr3d, Spry4, Maip1, Magi2, Gbf1, Afg1l, Unkl, 4933406K04Rik, Mroh7,
2900052N01Rik, Apmap, Aox1, Pdrg1, Mkln1, 4930471M09Rik, Zdhhc1, Deptor, Antkmt, Nfxl1, Lrrc49, Gnb2, Faah, Dnai3, Gtf2a1, Ovol1, Zfp935, Zfp317, Zfx, Ppp1r2-ps7, Zfp61, Ndc1, Atxn1, Farsb, Alyreffm1,
Rora, Gm5113, Cenpt, Mov10l1, Faf2, 1700028K03Rik, Kptn, Pura, Jmjd8, Hectd1, Mcm8, Pnpla2, Pcgf1, Endod1, Epg5, Aldh4a1, Toe1, Zfp85, Sco1, Zup1, Cdkl5, Naglu, Ankmy1, Tmem14a, Pts,
Dyrk4, Rab4b, Commd1, Arhgdib, 4932413F04Rik, Ttc32, Frmpd1, Slc41a2, Zfp410, Taf5l, Gpr107, Tmub1, Mturn, Lsm7, Chst1, Mansc4, Iqcf1, Rad9a, Snx17, Zfp605, Naalad2, Lhcgr, Atp6v1h, Naxe, Sox4,
4930555B11Rik, Paics, Saxo6, Mbd1, Tektl1, Arpc1a, Dhx34, 2410002F23Rik, Tubgcp5, Ing4, Tmem64, Spata17, Dym, Map3k4, Sirt4, Nr4a1, Snora78, Gins4, Armcx1, Fbxl3, Nek9, AU040320, Cyp2j9, Lrrc34, Nt5dc1,
Katnal2, Fibin, Nop16, Gdap2, Ctr9, Nudcd1, Rpa2, Gm14634, Lman2l, Acvr2b, Trpd52l3, Tesmin, Ddx27, Washc2, Cdc6, Krtcap2, Rnaseh2b, Dhrs13, Scfd1, Idh3b, Nhej1, Mrpl11, Atf7ip, Slc39a8, Birc3,
Mettl15, Ube2j1, Ska2, Stn1, Arih1, Actr6, Bpi, Ccnb1ip1, Mir5132, Sars2, Kansl2, Commd2, Cd274, Zfp64, Helt, Mir100hg, Odf2l, Pih1d1, Apod, Anapc4, Arhgap4, Cyp20a1, Pld1, Zswim9, Kpna3,
Kidins220, Nek1, Fam3a, Hgh1, Zfp563, Psma5, Apex2, Txn2, Sfpq, Ccp110, Ammecr1, Cbx8, Tap1, Dph2, Gm10549, Plin2, Hspbap1, Gng2, Ifitm3, Rap2c, Pgghg, Pdcl2, Nop10, Pet117, Rwdd2b,
Eif2s3y, Ralgapa1, Prpf18, Thap7, Timm9, Lrrc27, Gtf2h4, Adora3, Rbmxl2, Ube3b, Wasf3, Metrnl, Grk4, Morn3, 4931402G19Rik, Nudcd3, Tbce, G6pdx, Actr1b, Nedd8, 1700030M09Rik, Minpp1, Mir707, H1f9, Copb2,
Pigo, Pnma8a, Bcl2l12, 4930599N23Rik, Hps1, Fto, Aldh1l1, AU019990, Bvht, Aimp1, Capns1, 2310030G06Rik, Wdr31, Atp8b5, Cep41, Hdgfl2, Dnajc2, Chchd3, Ppat, Zfp408, Lgals8, Zfp54, Sptlc2, Tex12, Gtf3c1,
Snhg12, Napg, Crebrf, Zfp395, A230028O05Rik, Ndufaf3, Ss18, Mettl18, Zmat2, Tktl1, Pasd1, 4933436H12Rik, Coro1b, Cldn34b4, Yeats4, Zfp764l1, Mrgprf, Rhox11, Iah1, Fam50b, Slc60a2-ps2, Ptges3l, Dnah1, Mdh1b, Hps5,
Lrpap1, Gpr108, Kat2b, H2ap, Ocel1, Tcp11x2, Pcyt2, Whamm, Rpp40, 1700096K18Rik, BC030867, Zbtb16, Saxo4, Tgfbr1, Nek7, Iqck, Cxxc5, Cdc14a, Psmd6, Prss21, Cenpm, Dctn4, Bbs4, Cyp51, Polr3f,
Zfp335, Kif3a, Dpagt1, Mtx3, Zfp318, Trp53tg5, Arhgap35, 1110036E04Rik, Cdk5rap2, Orc6, Mirlet7i, Lrrc72, Gm16062, Epsti1, Spn-ps, Snrpe, Ticrr, 1700001G11Rik, Zbtb44, Pnpo, Iftap, Bbs2, Lsm3, Prr14, Uty,
Cactin, Atosb, Ipo7, Pik3c3, Zfand1, Cpd, Zmym4, 2900097C17RIK, Tex47, Rps27, Ppp1r37, Cenpn, Brd7, Ssh2, Tle2, Prpf38b, Ice2, 2810025M15Rik, Vat1, 1110038F14Rik, Ap1s2, AY074887, Ywhaq, Spart, Zfp346,
Ubxn2b, Prpf3, Pdk4, Zcchc2, Nrm, Gbp2, Nabp1, Cfap43, Slc35b2, Mir496a, Ccdc158, Ttf2, Fxyd6, Mxd1, Pole4, Mcts1, Ap4e1, Cbx1, Clpb, 1700003G18Rik, Epyc, Ino80b, Gins3, Atad1, Il17d,
2410006H16Rik, Gm38431, Dock1, 1700051A21Rik, Gemin5, Mis12, Fra10ac1, Parp11, Kbtbd6, Slc37a2, Rpl10l, Gem, Mtfr2, Bet1, Rab19, Fbxo34, Eif2s3x, Rlig1, Trp63, Sike1, Meikin, Atg2b, Zfp658, Rps27l, Zfp414,
Cdc37l1, Sumo3, Bin2, Ttc17, Fsd1l, Cfap36, Nup62cl, Copg2, Rbbp9, Brpf3, Usp54, Mir99a, Itfg1, Mms19, Ttll11, Bcat2, Rxylt1, Itga6, Uggt1, Arl6, BC023829, Ms4a10, Ppp2r1a, Rabggta, Cyct,
Saal1, Mdh2, Jdp2, Ccdc126, Hps3, Prm3, Paip1, Bmyc, Scamp1, Cav2, Sh2b3, Dmac2, Casd1, Trib1, Gna15, Rbck1, Ica1, Hspbp1, 1700094J05Rik, Mapk8, Nubp1, Vps33b, Rab23, Mrfap1, Scrib,
A430033K04Rik, Echdc3, Tagap1, Piwil1, Armh3, Zfp329, Hexa, Arc, Saxo2, Mir199a-2, Cage1, Thoc2, Abraxas1, Agbl3, 1810012K16Rik, Dhx37, Msantd3, Wdr46, 4930519F16Rik, Cfap96, Tgoln1, Frmd8, Dusp22, Cp, Ormdl1,
Glt8d1, Ccdc172, 4930480E11Rik, Cox11, Loxl1, Itm2b, Tmem50a, Eed, Tuba1c, Scaf8, Atp2b4, Ccdc166, Gcfc2, Pccb, Nup205, Gstm6, Cfap44, Wbp4, D330023K18Rik, Ube2n, Rab5b, Dync2i1, Kcnmb4, Ttc39c, Trmt10b,
Mien1, Fam209, Ak8, Taok1, 4933411E08Rik, Cep72, Snhg7, Zfp451, Cwc27, Ankfy1, Rpl39l, Tnfsf12, BC022687, Prkra, Rab2a, Mcl1, 4933404O12Rik, Cwf19l1, Alkbh5, Decr2, Tmem150a, Tbc1d22a, Anapc15, Mnd1, Apaf1,
Zmym1, Mettl27, Kcng3, Enox2, Rps6ka5, Gstm5, Mycbp2, Crls1, Slc38a12, Pde6d, Borcs7, Nicn1, Sntg2, Zfp945, Banf1, Slc25a44, Tril, Tep1, Ppp1r42, B4galt7, Rps15a, Rbm22, Cplane1, Pank4, Mepce,
Topaz1, 1700109I08Rik, Degs1, Psmg1, Rab34, Lrrc63, Eif3k, Mfap1a, Adora1, Fhit, Gcsh, Nup58, Rem1, Fam184a, Exosc8, Sh3bgrl2, Pcsk7, Fam53b, RAB1, Zik1, Bccip, 1700120C14Rik, Zfp871, Parp2, Vps36,
Orc5, Blzf1, Lrriq1, Chpf, Rpl32, Zfp607b, Akip1, Dvl2, Vps41, Lman2, Ifitm7, BC030307, Acp2, Lcn2, Aptx, Cipc, 0610040F04Rik, Zfp184, Wdr76, Cog5, Ppp6c, Nutf2-ps1, Ndufs3, Gm14169, Zbtb43,
Rpn2, Uqcc2, Chd1, 4933412E24Rik, Pole, Hormad2, Edem3, Mrps30, Fbxo7, Rilpl2, Hint2, Ndfip1, Skap2, 5730455P16Rik, Magoh, Glcci1, Ntaq1, Zfp322a, 4930487H11Rik, Slc25a3, Tent4b, Sf3b6, Abhd16a, Trp53inp2, Uqcr10,
C330013E15Rik, Rnls, Pex6, Cd55b, BC031361, Taf9, Zfp383, Arhgap28, Zkscan6, Sirt6, AI314180, Inpp5k, 4930578I06Rik, Arhgap33, Zfr, Slc4a1ap, Hnrnpk, Ring1, Akr1e1, Slx4ip, Smim23, Kif4-ps, Nme8, Orc3, Cs,
Gtf2f2, Arl14ep, Gm6644, A930024E05Rik, Cpeb2, Ltbp3, Megf8, Thap6, Ca5b, Cnnm2, Med8, Hspa4l, Cd46, BC029722, 2210016L21Rik, Slco6b1, Slbp, Cttn, Pdcd10, Rcor3, Pparg, Ppp3r2, Zfp786, Spef2, Slc38a6,
Cnot9, Ndufb8, Stk33, Rbm19, Tmem214, Trank1, Nme5, Prrg3, Aacs, Btd, Zfp799, Acbd6, Pced1b, Rexo1, Letm1, Mir1893, Elac2, Fkbp3, Mtrf1, Rab1b, Lysmd3, Sardh, Sh3tc1, Ppp3ca, Rtcb,
Cxxc1, Asgr1, Hif1an, Zfp748, Zfp850, Gm4285, Pex14, Tmem239, Cdh5, Rnf34, Ndufs1, Pik3r4, Cdk20, Sgsm2, Ino80dos, Cep70, Phf21a, Ppp1r14a, Mrpl58, Dnajc16, Ccdc30, Miga1, Tmem41b, Crbn, Aste1,
Mmgt1, Stard4, H1f5, H3c11, 4930528D03Rik, Cstpp1, Mir26a-1, Tmed1, Haus2, Acrbp, Bnip3l, Cwf19l2, Fkbpl, Maob, Por, Denr, Metap1, Pheta1, Rpl22, Lpar3, Uros, Lrfn4, Clk4, Gabarap, Rps23,
Trmt1l, Il1r1, Dock9, Dema1, Fbxo25, BC089491, Aif1, Coa7, Smap1, Parg, Ngly1, Ndufb3, Top2b, Slc25a53, Isoc1, Abt1, Rsbn1, 1700001D01Rik, Rsrp1, Gstp1, Asrgl1, Ccdc88a, Ccne2, Ccdc178, BC026590,
Lrig3, Zbtb21, Wdr83, 4930455J16Rik, Rab7, Zfp389, B230319C09Rik, Sumf1, Ago1, Ajuba, Lrrc57, Neurl2, Lrig2, Cpeb3, Shisa3, Rac1, Ttll4, Slc16a14, Rab22a, Aldh3a2, Rd3, Fam161b, 5830428M24Rik, Snapc5, Dnaaf3,
Mme, Odad2, Rasa2, Ccdc169, Zc3hav1, Elf1, Cmbl, Edc4, Rcbtb1, Stx1a, Xrcc2, Serping1, 1700109H08Rik, B230208H11Rik, Spef1l, Xpo1, Optn, Cep85l, Tcf25, Mrpl30, Btbd8, Pkia, Eaf2, Ypel5, Ghdc,
Riok3, Dhx57, Med17, Gm14379, Dram1, Spag1, Cep44, Vps37b, Arf2, Golga3, Sh3bp5, Spc25, Lmnb1, Adam30, Pxk, Suds3, Ino80c, AU041133, Ubash3a, Steep1, BC005561, Lars1, Mir762, 4930486F22Rik, Zfp938,
Pole2, Edc3, Vars1, Nme6, Adgrf2, Klhl12, Bpnt2, Nckap1, Tex19.1, Naga, 1810034E14Rik, Rps27rt, Ttc8, Zfat, Alg14, Coq7, Ddx19b, Cimap1a, Stx12, Nmnat3, Eri3, Uba6, Xpa, Cstf2, Atg12,
Dnaja2, Smdt1, Mterf4, Nfatc2ip, Vps37c, Mir99ahg, Mbtps1, Camsap2, Psmc6, Riok1, Coxfa4l3, Adipor1, Ttc19, AI836003, Aqp7, Phospho2, Ptpn21, Cyp27a1, Cdk16, Dpep3, Eif3c, Klhl6, Emc1, Cfap77, Dnajc28,
Asns, Vcpip1, Emd, Parp4, Sigmar1, Asb6, Zfp426, Clcn6, Med11, Rnf185, Prr30, Frmd5, Det1, Ppp1r2-ps3, Mtmr4, Surf2, Insig1, Zfp873, Pdha1, Mbip, Rbm12b1, Rpp25l, Kcnmb1, Gng11, Mrtfb,
Agbl4, Fbxw11, Nob1, Nrde2, Rabepk, Gm5901, Rbbp5, Atosa, Rufy2, Vrk3, Spata2, Nipal2, Ube2dnl2, Mapk1ip1l, Hadhb, Zfp953, C1rl, Sbno2, Eno4, Ilf2, B4galt1, Cox7a1, Slc25a17, 4921525O09Rik, Ccnd3,
Kat5, Rpl34, Kbtbd4, Thbs1, H2az1, Npb, Tmem209, Rbm15b, Sox12, Qrich1, Edf1, Mad2l1bp, Tex9, Gstcd, Hmg20a, Mfn2, Gnptab, Kbtbd7, Smchd1, Gprasp3, Mbnl3, Zfp784, Ndufab1, Rccd1, Pmpcb,
Siah2, Gml2, Mlycd, Tdrd5, Araf, Smarcd1, Slc36a4, Dpy19l1, Ndufb7, Dnajc10, Kif11, Trip4, Chct1, Acyp2, Hnrnpd, Eef1d, 4921536K21Rik, Kbtbd12, Atox1, Prkag2os1, Spry2, Tssk1, Mir208b, Atxn10, Crat,
Tuba1a, 1700007J10Rik, Mmadhc, Ap1g1, H2bc22, Pttg1, Mrps7, Zyg11a, Mark4, Zfp868, Lrr1, Aldh3b1, Gtpbp3, Nudt8, Eif4h, Reps1, Dus2, Dennd4a, Upf3a, 2610524H06Rik, Mtap, Rab3ip, Phactr4, Scgb1a1, Tnk2,
Pyroxd2, LOC100503496, Hapstr2, Arl6ip4, Alpk1, Rabif, Cldn34c1, Sat2, Cnot3, Ubqln3, Ubqln2, Helq, Ndufs8, Dhx38, Tlr4, Pttg1ip, Mtmr12, Krt88, Id4, Trmt10a, Abcb10, Zdhhc7, Mrrf, Cnep1r1, Zbtb14,
Plaat5, Oxld1, Pacrgl, Lman1, Zfp319, Tmem42, Hnrnpab, Gm15881, 4933405D12Rik, Wdr18, Kif9, Smap2, Fzd7, Syf2, Cimap1b, Spef1, Dlat, Dgka, Prpsap1, E2f6, Slc2a5, Ercc6l2, Paqr3, Uxs1, Snapin,
Pigt, Prpf39, Zfp810, B4galnt1, Cyb561d1, Tmem68, Tpcn1, Ppdpf, Rars1, Znhit3, Foxj1, Stx8, Uba2, Copz1, Cmtm6, Ift70a1, Daw1, Exosc10, Fn1, Hmgcl, Ttc38, BC051142, Cenpk, Tekt3, Lrif1,
Polr3b, Rin2, Erich3, Zkscan5, Atp1a4, Rad9b, Diaph3, Zfp839, Dnaaf11, Tfb1m, Srxn1, Dhodh, Psmd4, Nop53, Pgbd1, Il17rd, Cd55, Pold4, Ccdc13, Vkorc1, Matcap2, Rmnd5b, Alg3, Thtpa, Zfp101,
Gins1, Mir760, Tmem258, Kif22, Nmt2, Ddx60, Raver1, Aldh9a1, Il31, Tyw5, Slc16a6, Patj, Trdmt1, Dstn, Cyb5d2, Phlpp1, Nup50l, Zfp655, Kctd11, AK129341, Gm5464, Kntc1, Ubr5, Ggnbp2, Nutf2,
Pln, Piwil2, Mcm3, Stard5, Vma22, Zfp26, Hap1, Ndufb5, Gpr84, Polr3gl, Mrpl27, Dyrk2, Madd, Spaca7, Rsu1, Zfhx2, Hexim2, Bysl, Polh, Cox19, Zcchc13, Derl1, Creg1, Raly, Wipi2,
1700020G17Rik, Ahdc1, Ndufa10, Hus1, Zwint, Nenf, D17H6S53E, Cdc37, Lrmda, Gatc, Nufip1, Rchy1, B3galt4, Emc9, 1700001K23Rik, Gak, Churc1, Ap2s1, Hmx1, Thoc6, H2ac6, Stamos, Opn3, Exoc4, Fbxo48,
Dmap1, Eny2, Dhx9, Ube2r2, Zfp619, Sugp2, Syce1, Txndc9, Tcim, Pcgf6, Krcc1, Snord104, Cdkn1b, Gclm, Irgm1, 9230116N13Rik, Zfp106, 4930455D15Rik, Mis18a, Abca8b, Ppp1r16b, Tmem238, Lynx1, Ralgapb, Pde12,
Mapk1, Pnpt1, Shisa5, Cbr1, Morn1, BC037704, Tmem8b, Bscl2, Cep162, Ugt8a, Poldip2, Rpp14, Adam18, Slc47a2, Prdm15, Mre11a, Fbxo4, Irf2bp1, Tmem184a, C87436, Zswim2, Ndufb10, Plekhm3, Dusp2, Ing3,
Capn7, 1110038B12Rik, Tmem129, Ssh1, Pim3, Dusp11, Lama2, Cops2, Zfp334, 4732416N19Rik, Uprt, Slc25a54, Cdkal1, Cog3, Zcchc17, Serpina5, Trmo, Dffa, Mrpl9, Tbcb, Acox1, Pigb, Trappc3, Tpr, Uchl3,
Mras, Nrdc, Eif5a, Pcyox1l, Mplkipl1, Hddc3, Sppl3, Rps17, Ddx46, Ube3d, Tsc1, 1700025F24Rik, Psmg3, Mier2, Atg10, Dnah6, Apol6, Spcs2, Irak4, Naa16, Dph6, 1700025C18Rik, Atp13a1, Sult1a1, Snx15,
C2cd5, Adad1, Bltp3a, Nup98, Iqch, Pacsin2, Mob2, Sdha, Gk5, Dusp21, Ergic2, Usp3, Phpt1, Ythdc2, Zfp28, 9530080O11Rik, B930059L03Rik, Tmem128, Eid2, Eml3, Jmjd6, Ggcx, Ccdc92, Fbxw8, Tsacc,
Zfp942, Ap3m1, Adcy10, Hoga1, Mfap1b, Dhrs11, Haus1, Hpgd, Srebf2, Zc3h8, Dnajb14, Edaradd, BC096441, BC003331, Chmp2b, Ezh1, Paf1, Wfdc1, Usp7, Nudt14, Tonsl, Nemf, Gpr62, Haghl, Harbi1,
Ipo5, Galnt11, Adat2, Txnrd2, Tfpt, Nudt18, Gba1, Scd4, Tpgs2, Lca5, Sh3bgrl3, Taco1, Cpap, Cd93, Ovca2, Tmem116, Smg1, Ift81, Clec2d, Klf7, Mmab, Wapl, Rbm17, Rbsn, Copb1,
Zfyve1, Rdh13, Rpe, Setdb1, Synj2bp, Ep400, Cspg4, Smim7, Dcps, Spin1, Ebp, Sirpa, Ggact, Art5, 3110045C21Rik, Ccer1, Imp3, Uckl1, Efcab12, Lrig1, Mrpl12, Isg20, Adap2, Cand2, Ankef1,
Tspan2, Yju2, AB124611, Ccdc83, Casp3, Rprd2, Snord55, Smarca5-ps, Apc, Phlpp2, Msh2, Pyroxd1, Slc25a27, Cxcl1, Plaa, Pomt2, Slc25a14, Shbg, Pdia6, Dpm1, Zfp40, Pdik1l, Vrk1, Ntmt1, Nol7,
5730405O15Rik, Fuca2, Clic1, BC053749, Psma4, Taf15, Psmc5, Rad18, Uqcc1, Hcst, Ttll10, Parail, Clint1, Tmod3, Polq, 1700028P15Rik, Brd9, Senp8, Gcc2, Olfml1, 2610306M01Rik, Nr1h3, Cops6, Kif6, Snx2,
1700028I16Rik, Polr2j, Mrps5, Nol9, Surf1, Snhg18, Tmem161b, Ogfod3, Spata6l, Vps51, Sclt1, Rptor, Pak3, Zfp948, A330023F24Rik, Mpzl3, Mia2, Senp1, Snrpg, Tjap1, Sacm1l, Rbm11, AA414768, F8a, Rsph3b,
Syde2, Lrpprc, Itih2, Ccdc122, Acat2, Ercc5, Map2k3os, Lztfl1, Slc7a4, Ubl3, Hip1, Aarsd1, Abca9, Acy3, Dglucy, A330041J22Rik, Zdhhc11, Hectd3, Hoxa4, Rnf141, Mospd3, Pex11a, Rbm3os, Dusp3, Dennd10,
Vwa3a, Capn11, Ipo13, Cr1l, Ifih1, Pskh1, Nagk, Ndufc1, Dmxl2, Ammecr1l, Zfp446, Nrip1, Dync1li2, Orc1, H3c3, Avl9, Dnd1, Ap3d1, 1700054A03Rik, Ess2, Nmnat1, 4930579G18Rik, Ccdc86, Ccdc142, Prss38,
Ddx23, Fxn, Cfap91, Stk31, Stt3a, Pdgfb, Mir34b, Sack1d, Prkar1a, Tnp1, Ggnbp1, Med16, Gsto2, Psmd10, Dhfr, Ptprk, Myo9a, Ppme1, Slc7a8, Smg8, Cse1l, Aldh16a1, Pih1d2, Ubfd1, Trp53bp1,
Vta1, Fnbp1l, Rab11fip4os2, Pdgfd, 4933402J10Rik, Irak1bp1, Fktn, Polr1a, Npl, Tmem202, Sema6d, Rab10os, Papola, Mlst8, Srprb, Zscan26, Fbf1, Dydc1, Fam186a, Hcfc1r1, Gna11, Nr1h4, Pop7, Phf7, Vac14,
Phka2, Pla2g2c, Slfn9, Znrd2, Lmtk2, Fes, Fadd, 4930570G19Rik, Fancf, Exo1, Mrps10, Nup62, Frs2, 4933430H16Rik, Jkamp, Psmd12, Bbs1, Cox16, Ssr2, Hdac10, Homez, Wasf2, Pear1, Abcb9, Pnrc2

Gene set: H3K27ac testis mm9
